microRNA set: RIMBP3C
Species: Homo sapiens
Database: miEAA, miRTarBase mature

microRNAs (28):
hsa-miR-1282 hsa-miR-1287-3p hsa-miR-1288-5p hsa-miR-1343-5p hsa-miR-182-3p hsa-miR-1909-3p hsa-miR-3157-5p hsa-miR-3682-3p hsa-miR-3689d hsa-miR-383-5p hsa-miR-4251 hsa-miR-4303 hsa-miR-4329 hsa-miR-4443 hsa-miR-4502 hsa-miR-4690-5p hsa-miR-4691-3p hsa-miR-4802-5p hsa-miR-5690 hsa-miR-5707 hsa-miR-6090 hsa-miR-6165 hsa-miR-6510-5p hsa-miR-6722-3p hsa-miR-6732-3p
hsa-miR-6761-5p hsa-miR-6851-5p hsa-miR-939-5p
